lectin binding variant
Caenorhabditis elegans, WormBase phenotype annotations

Animals differ from controls in the range, specificity, or presence of targets for exogenously applied lectins.

Identifier: WBPhenotype:0002032
Parent terms: is a lectin response variant

Genes whose perturbation gives this phenotype (5):
- algn-11 (GDP-Man:Man(3)GlcNAc(2)-PP-Dol alpha-1,2-mannosyltransferase): (RNAi) WBPaper00045573
- algn-2 (Alpha-1,3/1,6-mannosyltransferase ALG2): (RNAi) WBPaper00045573
- mec-5 (uncharacterized protein): (allele) WB:WBVar00143930
- srf-2 (Glycosyltransferase family 92 protein F59C6.8): (allele) WB:WBVar00275419
- ykt-6 (synaptobrevin family protein): (RNAi) WBPaper00045573
